# ZNF70 (zinc finger protein 70)

Organism: Homo sapiens
Source: ChEA3 tissue library, heart
Content: genes co-expressed with the factor in samples of this tissue

Co-expressed genes (300):
STAG3L3 SYT17 TSEN2 H3P36 AC025750.5 H2BP6 RP11-613F7.1 AC007969.5 PRR22 TEX15 BEND5 GSR THAP6 CCP110 OSBPL11 FAM133B APOL6 GMEB1 RNF215 PSMG1 NSMCE4A FBXO6 EARS2 LAYN GGH
MRPL19 KLHL12 NAA25 PHF14 DENND4A CYBC1 PTPN4 ZNF711 AGO2 ZNF839 GTF3C4 NAIP RBM14 LBR DIP2C SPTLC3 GPATCH1 CDK12 WDR33 PRKACB PARD3 SHANK1 TMED4 FAR1 MTHFD1
SLF2 FNBP4 TBKBP1 ACBD5 SF3A1 DUXAP9 SREK1 SRSF9 UBE2J1 PDE4B DGKZ JADE1 MYBBP1A CTDSPL RAB10 RLIM SSB NAPA GJC1 NAA50 CSNK1E ENTPD1 ZNF800 ORAI2 RAPGEF1
FAM78A PSMB1 MGA TNRC18 CNOT12 HNRNPAB STAG2 WLS NPEPPS DCP2 TRIO EIF3M SF3B3 CBX3 FERMT3 TAX1BP1 DAG1 IMMT EIF4A1 ERICH3 C3orf62 ZNF638 RAB27B UQCR11 PDIA4
RPS11 PRRC2B NPM1P17 RAC1 RPL17 PHB2 BLTP3A CPD NPM1P14 CCAR1 HINT3 RNF10 ATP5PB UBAP2L RPL27A EIF4G1 RPSA SEPTIN2 RPL13A HES7 NOP56 HNRNPK SCAND3 TARDBP IGF2BP1
TMEM59 TMEM107 RPL28 NACA EIF4A1P11 RBPMS YRDCP2 SERF2 NEDD4 RP11-20L24.1 AC007679.4 RPS7 RP11-351O1.3 CCNB1IP1P1 RP11-337A23.5 AWAT1 AC011406.2 RP11-205A8.3 RP5-1100E15.4 RCC2P4 SDHCP3 RP1-134O19.3 DDX3P2 KLF4P1 RP11-139E19.2
RP11-501M7.1 COX6B1P3 RP11-511B23.4 RPS29P22 RP11-95P9.1 SUMO2P14 RP11-457I16.4 RP11-108M11.3 NDUFB4P2 OR6W1P MRPL57P3 DNAJC19P7 RP11-204M4.1 CDC42P1 RP3-348I23.3 RP11-8L18.3 OR6V1 BEND7P1 RP11-72B4.2 RP11-109N23.5 RP11-750I4.2 RP11-180P8.4 RP11-308D16.1 RP11-19J3.5 NME1P1
NDUFA3P2 USF1P1 RPS27P1 RP11-1394O16.1 DGAT2L6 RPL39P26 HSPE1P13 RP11-1017G21.3 RP11-841C19.1 RPL7L1P2 NDUFB8P1 RPL17P40 RP3-391O22.1 RP3-453I5.2 AC002429.4 RP11-428I12.1 AC104058.1 H3P38 GARIN6 MRPS10P2 DNAJC19P6 MORF4L1P4 RP4-800M22.4 CCNL1 RP11-592P9.3
SUMO2P16 RP11-346C16.1 ANAPC10P1 RP13-1056D16.2 TAS2R40 AC008280.1 UBE2V2P4 AC128677.3 AC020550.7 AC108059.4 ECM1P2 RPS3P1 RP11-449H3.2 AC005086.1 MRPS21P7 RP11-759F5.1 YWHAQP6 RP11-568G11.5 ZNF75A RP11-27M5.1 ATP6V1G1P6 RBPMSLP RP11-169K17.2 RP11-278C7.2 RPL34P21
CTC-209L16.1 HIGD1AP17 AC090960.1 RP11-829H16.5 PCNPP4 CTB-152G17.5 RP11-449H3.1 ZNF652P1 HINT2P1 CTB-56J15.1 CYCSP2 AC104389.31 OR52H1 MTCO2P1 RP11-106D4.3 RP11-151G12.2 RP11-384B12.3 RP11-271K11.6 RP11-893G17.4 MTND3P6 MTATP6P22 MRPS33P2 HBB RP11-1042B17.4 RP11-697H9.5
AC005730.2 RP11-588D3.1 RP1-95L4.2 OR9A2 IFIT6P AC024060.1 MZT1P1 OR5BJ1P AC083822.2 RP11-414C16.1 SNRPEP9 RP11-640N20.5 HSPE1P28 RP11-11M20.2 RACK1 RP11-731D1.3 AC109344.1 RP11-72K17.1 RP11-212F11.1 MRPS21P9 RP1-28C20.1 RP11-139F4.2 AC006335.11 AC084290.2 RP11-40C6.2
RP11-465I4.3 MTND2P2 TMC5 GS1-259H13.7 RP11-403D15.1 OR56B1 OR51I1 RPL31P60 IGKV1OR9-2 RP11-760D2.12 AC079780.3 RPL39P28 SFR1P1 RP13-488H8.1 AC007327.6 RP4-700A9.1 HSBP1P1 RP11-489M13.3 RP11-340C20.3 RP11-113A11.3 SLC25A6P3 DDX11L8 RP4-717I23.2 NUDT19P4 RP11-443F16.1
